# Anterior creases of earlobe

Organism: Homo sapiens
Source: Human Phenotype Ontology gene annotations

Sharply demarcated, typically linear and approximately horizontal, indentations in the outer surface of the ear lobe.

Genes with this phenotype in their diseases (8):
- BRAF (B-Raf proto-oncogene, serine/threonine kinase): cardiofaciocutaneous syndrome 1 (OMIM:115150)
- GPC3 (glypican 3): Simpson-Golabi-Behmel syndrome type 1 (OMIM:312870, 4/7)
- KRAS (KRas proto-oncogene, GTPase): cardiofaciocutaneous syndrome 1 (OMIM:115150)
- MAP2K1 (mitogen-activated protein kinase kinase 1): cardiofaciocutaneous syndrome 1 (OMIM:115150)
- MAP2K2 (mitogen-activated protein kinase kinase 2): cardiofaciocutaneous syndrome 1 (OMIM:115150)
- PRR12 (proline rich 12): neuroocular syndrome 1 (OMIM:619539, 1/3)
- RERE (arginine-glutamic acid dipeptide repeats): neurodevelopmental disorder with or without anomalies of the brain, eye, or heart (OMIM:616975, 1/10)
- TBX1 (T-box transcription factor 1): 22q11.2 duplication syndrome (ORPHA:1727, occasional)

Identifier: HP:0009908
Synonyms: Earlobe crease; Transverse earlobe creases
Parent terms: is a Abnormal earlobe morphology
